Organism: Danio rerio
Source: Alliance of Genome Resources disease annotations
Evidence codes: IEA electronic annotation

Associated genes (2):
- asah1a (N-acylsphingosine amidohydrolase 1a): implicated via orthology, IEA based on ASAH1 (Hsa), Asah1 (Mmu)
- asah1b (N-acylsphingosine amidohydrolase 1b): implicated via orthology, IEA based on ASAH1 (Hsa), Asah1 (Mmu)

Disease: Farber lipogranulomatosis
A lipid storage disease that is characterized by abnormalities in swallowing, cognition, joint function, and central nervous system due to a deficiency in the enzyme ceramidase that results in sphingolipids deposition.
Identifier: DOID:0050464
Synonyms: AC deficiency; acid ceramidase deficiencies; acid ceramidase deficiency; ceramidase deficiencies; Ceramidase Deficiency; Farber's Disease
Parent terms: is a sphingolipidosis; is a lipid storage disease
